autonomic nervous system disease
Rattus norvegicus, Rat Genome Database disease ontology annotations

A peripheral nervous system disease that is located in the autonomic nervous system.

Identifier: DOID:11465
Synonyms: ANS (autonomic nervous system) diseases; ANS Disease; ANS diseases; Autonomic Central Nervous System Diseases; Autonomic Disease; Autonomic Diseases
Parent terms: is a peripheral nervous system disease
Child terms with annotated genes: congenital central hypoventilation syndrome (8); paroxysmal extreme pain disorder (2); autonomic neuropathy (4); Hirschsprung Disease, Cardiac Defects, and Autonomic Dysfunction (1); Primary Dysautonomias (53); Neurodevelopmental Disorder with Central and Peripheral Motor Dysfunction (1)
Evidence codes: ISO sequence orthology

Genes annotated directly (2):
- Ece1 (endothelin converting enzyme 1): ISO from CTD PMID:9915973
- Gip (gastric inhibitory polypeptide): ISO PMID:18376350

Further genes annotated to more specific terms (67):
- Abcb1a (ATP binding cassette subfamily B member 1A)
- Ambra1 (autophagy and beclin 1 regulator 1)
- Amer1 (APC membrane recruitment protein 1)
- Aptx (aprataxin)
- Atp2b3 (ATPase plasma membrane Ca2+ transporting 3)
- Atp5f1b (ATP synthase F1 subunit beta)
- Atxn2 (ataxin 2)
- Atxn7 (ataxin 7)
- Avp (arginine vasopressin)
- Bdnf (brain-derived neurotrophic factor)
- Casq2 (calsequestrin 2)
- Chrna3 (cholinergic receptor nicotinic alpha 3 subunit)
- Col4a1 (collagen type IV alpha 1 chain)
- Coq2 (coenzyme Q2, polyprenyltransferase)
- Cyb561 (cytochrome b-561)
- Dbh (dopamine beta-hydroxylase)
- Edn3 (endothelin 3)
- Elp1 (elongator acetyltransferase complex subunit 1)
- Fas (Fas cell surface death receptor)
- Gdnf (glial cell derived neurotrophic factor)
- Gnas (GNAS complex locus)
- Gnb2 (G protein subunit beta 2)
- Gnb3 (G protein subunit beta 3)
- Hmox1 (heme oxygenase 1)
- Hspa5 (heat shock protein family A (Hsp70) member 5)
- Hspa8 (heat shock protein family A (Hsp70) member 8)
- Hyou1 (hypoxia up-regulated 1)
- Idh1 (isocitrate dehydrogenase (NADP(+)) 1)
- Igf2 (insulin-like growth factor 2)
- Il6st (interleukin 6 cytokine family signal transducer)
- Klk6 (kallikrein related-peptidase 6)
- Kmt2d (lysine methyltransferase 2D)
- Lbx1 (ladybird homeobox 1)
- Mapt (microtubule-associated protein tau)
- Mir499a (microRNA 499a)
- Mir96 (microRNA 96)
- mt-Nd2 (NADH dehydrogenase 2, mitochondrial)
- Mt3 (metallothionein 3)
- Myo1h (myosin IH)
- Nfasc (neurofascin)
- Nhsl2 (NHS-like 2)
- Nppb (natriuretic peptide B)
- Nqo1 (NAD(P)H quinone dehydrogenase 1)
- Nup62 (nucleoporin 62)
- Oprd1 (opioid receptor, delta 1)
- Oprm1 (opioid receptor, mu 1)
- P4hb (prolyl 4-hydroxylase subunit beta)
- Pde10a (phosphodiesterase 10A)
- Pdia3 (protein disulfide isomerase family A, member 3)
- Phka1 (phosphorylase kinase regulatory subunit alpha 1)
- Phox2b (paired-like homeobox 2b)
- Pomt2 (protein-O-mannosyltransferase 2)
- Ptpn11 (protein tyrosine phosphatase, non-receptor type 11)
- Ret (ret proto-oncogene)
- Rtl9 (retrotransposon Gag like 9)
- Ryr1 (ryanodine receptor 1)
- Scn9a (sodium voltage-gated channel alpha subunit 9)
- Slc1a1 (solute carrier family 1 member 1)
- Slc6a2 (solute carrier family 6 member 2)
- Slc6a6 (solute carrier family 6 member 6)
- Snca (synuclein alpha)
- Tbp (TATA box binding protein)
- Tlx3 (T-cell leukemia, homeobox 3)
- Tpsab1 (tryptase alpha/beta 1)
- Tsen54 (tRNA splicing endonuclease subunit 54)
- Vac14 (VAC14 component of PIKFYVE complex)
- Vcp (valosin-containing protein)
